Set: ALPK2 IDG kinase ARCHS4 coexpression
Species: Homo sapiens
Database: Enrichr library ARCHS4 IDG Coexp
Set type: genes whose expression correlates most with the named gene across public RNA-seq samples
Resource: http://amp.pharm.mssm.edu/archs4

Genes (299):
ABRA, AC013461.1, AC096949.1, ACTN2, ADAM33, ADAM9, ADAMTS2, ADAMTS9, ADGRA2, ADPRHL1, AGL, ALDH1L2, ALPK3, AMOTL1, AMOTL2, AMPD1, ANKRD1, ANKRD23, APOBEC2, ARHGAP10, ASB11, ASB2, ASB5, ATP2A1, ATP2A2,
ATP2B4, BTBD1, C10orf71, CA3, CACNA1S, CALD1, CALU, CAND2, CAP2, CAPN3, CASQ1, CASQ2, CAV3, CAVIN1, CCDC141, CCDC80, CDH11, CEMIP, CFL2, CH17-472G23.4, CHRM2, CKAP4, CKMT2, CLIC4, CMYA5,
COL12A1, COL1A1, COL1A2, COL5A1, COL5A2, COL6A1, COL6A2, COPZ2, CORO6, CRIM1, CSRP3, CTNNA3, DCAF6, DDR2, DES, DGKI, DHRS7C, DKK3, DMD, DMPK, DPF3, DST, EFEMP2, EMC10, ENO3,
ENTREP1, EXT1, FABP3, FBLN2, FBLN5, FBN1, FBN2, FBXO32, FBXO40, FERMT2, FHL1, FHL2, FHOD3, FILIP1, FILIP1L, FITM1, FKBP10, FKBP9, FLNC, FRMD6, FSTL1, FYCO1, GAS6, GJA3, GPC1,
GPX8, GREM1, GYS1, HDLBP, HEG1, HHATL, HJV, HRC, HSPB3, HSPB7, HSPB8, ITGA11, ITGAV, ITGB1, ITGB1BP2, ITGBL1, JPH2, KDELR3, KIF13A, KIF1C, KIF26B, KIRREL1, KLHL31, KLHL40, KLHL41,
LAMA2, LAMB2, LAMC1, LAYN, LDB3, LMCD1, LMO7, LMOD2, LOX, LOXL1, LOXL2, LRRC10, LRRC14B, LRRC2, LRRC30, LRRC39, LTBP1, MAP4, MB, MKX, MLIP, MRC2, MSRB3, MXRA8, MYADML2,
MYBPC1, MYBPC2, MYBPC3, MYF6, MYH2, MYH6, MYH7, MYH7B, MYL1, MYL2, MYL3, MYL4, MYL7, MYL9, MYLK, MYLK2, MYO18A, MYO18B, MYOCD, MYOM1, MYOM2, MYOM3, MYOT, MYOZ1, MYOZ2,
MYPN, NEB, NEBL, NEK7, NEXN, NFE2L1, NID2, NKX2-5, NPPA, NPY6RP, NRAP, NT5C1A, OBSCN, OXTR, PACSIN3, PALLD, PALM2AKAP2, PARVA, PDE4DIP, PDLIM3, PDLIM5, PEBP4, PERM1, PFKM, PGAM2,
PGM1, PGM5, PKP2, PLPP7, POPDC1, POPDC2, POPDC3, PPDPFL, PPP1R3A, PPP1R3C, PRKAA2, PRKG1, PRSS42P, PRSS44P, PSG5, PTK7, PTPN21, PTPRM, PYGM, RBM20, RBM24, RECK, RHOBTB1, RHOQ, RP11-415I12.2,
RP11-766F14.2, RPL3L, RPL7P3, RYR1, RYR2, SAMD4A, SCN4A, SCN5A, SERPINH1, SETD7, SGCA, SGCD, SGCG, SH3BGR, SH3PXD2A, SIPA1L2, SLC20A2, SLC25A4, SLC8A1, SLN, SMCO1, SMPX, SMTNL2, SMYD1, SNTA1,
SORBS2, SPARC, SPEG, SRL, STYXL2, SVIL, SYNPO, SYNPO2, SYNPO2L, SYPL2, TACC2, TAGLN, TBX15, TBX20, TBX5, TCAP, TEAD1, TECRL, TGFB2, THBS1, TMEM38A, TMTC1, TNNC1, TNNI1, TNNI2,
TNNT1, TNNT2, TPM1, TPM2, TRAM2, TRDN, TRIM54, TRIM55, TRIM63, TTN, TWIST2, TXLNB, UBR3, UNC45B, USP13, USP53, WNT2, WNT5A, XIRP1, XIRP2, XPO4, YAP1, ZBTB47, ZNF106
